# laminin-423 trimer

Organism: Rattus norvegicus
Source: Gene Ontology annotations
Aspect: cellular component
Evidence codes: IEA electronic annotation

A laminin complex composed of alpha4, beta2 and gamma3 polypeptide chains.

Genes annotated directly (3):
- Lamb2 (laminin subunit beta 2): part of, IEA
- Lamc3 (laminin subunit gamma 3): part of, IEA
- Lama4 (laminin subunit alpha 4): part of, IEA

Identifier: GO:1990338
Synonyms: laminin-14 complex; laminin-423
Parent terms: is a laminin trimer
